Organism: Candida albicans SC5314
Source: Gene Ontology annotations
Aspect: molecular function
Evidence codes: IBA biological aspect of ancestor; IEA electronic annotation; IGI genetic interaction; ISS sequence or structural similarity; NAS non-traceable author statement

Genes annotated directly (19):
- ADP1 (putative ATP-dependent permease): enables, ISS PMID:16254441; IBA
- ATM1 (ATP-binding cassette Fe/S cluster precursor transporter): enables, NAS PMID:15387822; ISS PMID:16254441; IBA
- CAALFM_C406910WA (uncharacterized protein): enables, ISS PMID:16254441; IBA
- CAALFM_CR08200CA (ATP-binding cassette bilirubin transporter): enables, ISS PMID:16254441
- CDR1 (ATP-binding cassette multidrug transporter): enables, IEA; ISS PMID:7614555
- CDR11 (Cdr11p): enables, IEA; ISS PMID:16254441
- CDR2 (Cdr2p): enables, ISS PMID:9043118; IEA
- CDR3 (Cdr3p): enables, ISS PMID:9393682
- CDR4 (Cdr4p): enables, IEA; ISS PMID:9767132
- HST6 (ATP-binding cassette alpha-factor transporter): enables, IGI with SGD:S000001692 PMID:9489670; ISS PMID:16254441; IBA
- MDL1 (ATP-binding cassette permease): enables, ISS PMID:16254441
- MDL2 (Mdl2p): enables, ISS PMID:16254441
- MLT1 (Mlt1p): enables, ISS PMID:16254441
- PXA1 (ATP-binding cassette long-chain fatty acid transporter): enables, ISS PMID:16254441; IBA
- PXA2 (ATP-binding cassette long-chain fatty acid transporter): enables, ISS PMID:16254441; IBA
- ROA1 (Roa1p): enables, ISS PMID:16254441; IBA
- SNQ2 (ATP-binding cassette transporter): enables, IEA; ISS PMID:16254441
- YCF1 (ATP-binding cassette glutathione S-conjugate transporter): enables, ISS PMID:16254441
- YOR1 (ATP-binding cassette transporter): enables, ISS PMID:16254441

Further genes annotated to more specific terms (23):
- CAALFM_C110750CA (H(+)-transporting V0 sector ATPase subunit e)
- CAALFM_C113280CA (H(+)-transporting V0 sector ATPase subunit c'')
- CAALFM_C202490CA (putative acid anhydride hydrolase)
- CCC2 (Cu(2+)-transporting P-type ATPase)
- CRP1 (Crp1p)
- CUP5 (H(+)-transporting V0 sector ATPase subunit c)
- ENA2 (Na(+)-exporting P-type ATPase)
- ENA21 (Ena21p)
- PMA1 (H(+)-exporting P2-type ATPase)
- PMC1 (calcium-transporting ATPase)
- PMR1 (Ca(2+)/Mn(2+)-transporting P-type ATPase)
- SPF1 (ion-transporting P-type ATPase)
- STV1 (Stv1p)
- TFP1 (H(+)-transporting V1 sector ATPase subunit A)
- VMA10 (H(+)-transporting V1 sector ATPase subunit G)
- VMA11 (H(+)-transporting V0 sector ATPase subunit c')
- VMA13 (H(+)-transporting V1 sector ATPase subunit H)
- VMA4 (H(+)-transporting V1 sector ATPase subunit E)
- VMA5 (H(+)-transporting V1 sector ATPase subunit C)
- VMA6
- VMA7 (H(+)-transporting V1 sector ATPase subunit F)
- VMA8 (H(+)-transporting V1 sector ATPase subunit D)
- VPH1 (H(+)-transporting V0 sector ATPase subunit a)

GO term: ATPase-coupled transmembrane transporter activity
Primary active transporter of a solute across a membrane, via the reaction: ATP + H2O = ADP + phosphate, to directly drive the transport of a substance across a membrane. The transport protein may be transiently phosphorylated (P-type transporters), or not (ABC-type transporters and other families of transporters). Primary active transport occurs up the solute's concentration gradient and is driven by a primary energy source.
Identifier: GO:0042626
Synonyms: ATP-coupled transmembrane transporter activity; ATP-dependent transmembrane transporter activity; ATPase activity, coupled to transmembrane movement of substances
Parent terms: is a primary active transmembrane transporter activity; is a ATP-dependent activity
Child terms with annotated genes: ATPase-coupled monoatomic cation transmembrane transporter activity (23); ATPase-coupled ion transmembrane transporter activity (14); P-type transmembrane transporter activity (9); ABC-type transporter activity (19)
